# cytoplasmic protein mislocalized to nucleoplasm during mitotic M-phase

Organism: Schizosaccharomyces pombe
Source: PomBase single-locus phenotype annotations

A cell phenotype in which a protein that is normally found only in the cytoplasm  is observed in the nucleoplasm during mitotic M-phase.

Genes whose perturbation gives this phenotype (3):
- cmp7 (ESCRT III complex subunit): cmp7-AID (fusion_or_chimera, Knockdown, microscopy) PMID:37783794
- pcp1 (gamma tubulin complex linker, pericentrin/kendrin Pcp1): pcp1-AID (fusion_or_chimera, Knockdown, microscopy) PMID:37783794; pcp1-15 (amino_acid_mutation, Not assayed or wild type, microscopy) PMID:37783794
- ppc89 (protein Ppc89): ppc89-AID (fusion_or_chimera, Knockdown, microscopy) PMID:37783794

Identifier: FYPO:0008126
Parent terms: is a protein mislocalized to nucleus
